microRNA set: inositol-1,3,4-trisphosphate 6-kinase activity (GO:0052725)
Species: Mus musculus
Database: miEAA, GO Annotations indirect mature

microRNAs (15):
- mmu-miR-181d-5p
- mmu-miR-466f-3p
- mmu-miR-871-5p
- mmu-miR-23a-3p
- mmu-miR-3097-3p
- mmu-miR-878-3p
- mmu-miR-717
- mmu-miR-181a-5p
- mmu-miR-181b-5p
- mmu-miR-3093-5p
- mmu-miR-466q
- mmu-miR-467f
- mmu-miR-23b-3p
- mmu-miR-669c-3p
- mmu-miR-181c-5p
